Transcription factor: NR3C2 (nuclear receptor subfamily 3 group C member 2)
Species: Homo sapiens
Database: ChEA3 tissue library, fibroblast
Content: genes co-expressed with the factor in samples of this tissue

Co-expressed genes (300):
TMOD2, XPR1, MAP7D2, HLF, BLTP1, RRAGD, APC, KIDINS220, PCSK1N, BCL2L1, IGF1, CSRNP3, KIF5C, GRM5, SPTBN1, CEP85L, NCAM2, HERC1, SBF2, DOCK3, FBXL21P, TTBK1, CAMK4, TBC1D8B, BRSK2,
BIRC6, GPRIN3, KPNA5, ITPR1, BLOC1S6, SNAP91, DCLK1, MTCL3, PPM1L, ABCD2, SNAP25, ARHGEF12, CLASP2, KRTAP5-2, SLC23A2, TMEM45A, SYNE1, DUSP26, MYT1L, PIK3R1, UBR5, NRSN1, CRY2, KIAA1328, RIMS1,
RUFY3, FOXK1, MIPOL1, FAT3, WDFY3, RALGAPA1, TET2, RPS3AP3, DUSP8, CYFIP2, AC010095.6, RP11-713C19.1, RIMBP2, KIF1B, GDF11, WAC, NCAM1, HS6ST3, RORA, SECISBP2L, AFF4, CLCN4, MATR3, R3HDM2P1, PCNX1,
DOK6, FRK, NEDD4, DEFB109B, BRINP3, SCRT1, DTX3, EFNA3, CNTN1, SPG11, NCOA1, RABEP1, DLG2, BX004987.1, APBB1, COL25A1, SCAMP5, FEM1B, MYH15, DICER1, ANK2, SLC8A3, TAS1R3, ZNF609, LRP1B,
SYT1, KMT2A, UTRN, HECTD4, HOXB4, KIF1A, MORC4, MAP3K10, MYCBP2, CLTC, NSG2, PPFIA2, RANBP2, UBC, THSD7A, ADGRB3, KMT2C, HIVEP2, RRM2B, ATP6V0A1, RARB, FTO, SPAG6, FAM171A2, GRIA2,
NAP1L2, CNTN5, ATP9A, BRSK1, EXOC6B, BMF, MED13, ATP6V0E2, SNX18P12, DST, KIAA0513, CPE, NRG2, TRIM9, PCLO, ADGRB2, CDR1, OLFM3, PCDHAC1, FAM241A, GTPBP1, ASTN2, AVL9, DLX1, FAT1,
NOPCHAP1, SLAIN1, DNM3, AC012078.2, LNPEP, PODXL2, RLIM, GIGYF2, KRTAP5-1, PPP1R12B, SPTAN1, TAOK1, VPS13D, PRSS2, RAPGEF4, USP32, ATRNL1, PEG10, REN, HECTD1, SLC4A10, PHF3, RC3H2, STMN4, NRXN2,
ATP8A1, PSD, FAT4, ZC3H6, PKIA, GOLGA2P7, DLX2, ASH1L, ANKRD17, MGA, CCNL2P1, DYNC1H1, RPAP2, VPS13C, BRD2, LNX1, ZNF776, ITM2A, RP11-46A10.6, FSIP2, RLF, DDX6, LMTK2, TRIL, FAM13C,
AKAP11, ATP9B, FOXO6, PPARGC1A, ZBTB37, SBF1, SUGP2, ZNF91, HSPA4L, ZMAT3, MEF2C, NBEA, SCN2A, MACF1, BRAF, FBXW7, ROBO1, BRINP1, DDX24, EGF, HOXB3, KDM5C, RALGAPB, GOLGA4, SUSD4,
ARHGAP20, SULT1B1, OXCT2, GPR149, BRINP2, KCNJ4, MIA3, ZDBF2, CEP350, CHD8, SF3B1, GASK1B, TMEM182, RAB3A, ASCL5, AEN, MYO5A, ZFR, TRAF2, VPS41, CPNE4, ENHO, CEP170, NR1D1, EXOC4,
ALX3, LRBA, RSRC2, DYNC1I1, LIN7A, CDS2, KALRN, CHST11, CYSLTR1, HDAC9, BDP1, CTA-440B3.1, AP1G1, PPP2R1A, WDPCP, PITPNM1, DDX17, SLC8A1, PAFAH1B1, TCF20, AKAP9, ASTN1, SEPTIN3, MEGF9, KLC1,
CAND1, RP3-403A15.5, VHL, SCRN1, TMEM100, CDK5R2, SRGAP3, UBQLN1, LDLRAD4, AP000769.1, DUX4L8, KIF5B, TSPYL4, RBM15, UVRAG, TXLNB, LSAMP, LMTK3, PURG, ADAMTSL3, REV3L, ZNF274, ZFAT, GUCY1A2, HAPSTR1
